Disease: Non-obstructive reflux-associated chronic pyelonephritis (disorder)
Species: Homo sapiens
Database: DisGeNET, all sources
UMLS: C0451718
Class: Disease or Syndrome

Score below 0.1, mostly text-mined (13):
- ACE (angiotensin I converting enzyme)
- REN (renin)
- AGT (angiotensinogen)
- AGTR1 (angiotensin II receptor type 1)
- CSF2 (colony stimulating factor 2)
- CXCL8 (C-X-C motif chemokine ligand 8)
- NOS2 (nitric oxide synthase 2)
- SERPINE1 (serpin family E member 1)
- PAX2 (paired box 2)
- PTGS2 (prostaglandin-endoperoxide synthase 2)
- TGFB1 (transforming growth factor beta 1)
- TNF (tumor necrosis factor)
- OR10A4 (olfactory receptor family 10 subfamily A member 4)
